Organism: Homo sapiens
Source: miEAA, HMDD precursor

microRNAs (71):
hsa-mir-141, hsa-mir-4324, hsa-mir-222, hsa-mir-155, hsa-mir-483, hsa-mir-1204, hsa-mir-378a, hsa-mir-93, hsa-mir-34b, hsa-let-7c, hsa-mir-29a, hsa-mir-608, hsa-mir-16-1, hsa-mir-346, hsa-mir-23b, hsa-mir-324, hsa-mir-200c, hsa-mir-199b, hsa-mir-451a, hsa-mir-148a, hsa-mir-372, hsa-mir-223, hsa-mir-205, hsa-mir-96, hsa-mir-203a,
hsa-mir-506, hsa-mir-181a-2, hsa-mir-195, hsa-mir-634, hsa-mir-504, hsa-mir-143, hsa-mir-125a, hsa-mir-146a, hsa-mir-27a, hsa-mir-152, hsa-mir-34c, hsa-let-7i, hsa-mir-204, hsa-mir-3188, hsa-mir-130a, hsa-mir-494, hsa-mir-374a, hsa-mir-142, hsa-mir-632, hsa-mir-21, hsa-mir-30a, hsa-mir-18b, hsa-mir-744, hsa-mir-145, hsa-mir-134,
hsa-mir-320a, hsa-mir-15a, hsa-mir-200a, hsa-mir-338, hsa-mir-34a, hsa-mir-185, hsa-mir-4501, hsa-mir-31, hsa-mir-214, hsa-mir-548q, hsa-mir-10b, hsa-mir-4649, hsa-mir-183, hsa-let-7a-5p, hsa-mir-23a, hsa-mir-1323, hsa-mir-200b, hsa-mir-184, hsa-mir-216b, hsa-mir-940, hsa-mir-371a

microRNA set: Carcinoma, Nasopharyngeal
